# perfluorodecanoic acid

Organism: Homo sapiens
Source: Harmonizome dataset CTD Gene-Chemical Interactions
Set type: chemical
Association: gene-chemical associations by manual literature curation
Measurement: association by literature curation

A fluoroalkanoic acid that is perfluorinated decanoic acid. (Chemical Entities of Biological Interest Ontology, CHEBI_35546)

Genes (22):
ACOX1, AKT1, ALB, DBI, ECH1, ESR1, HSPA5, MAPK1, MAPK3, NFE2L2, NR1I2, NR1I3, PPARA, PPARG, SLC10A1, SLC22A11, SLC22A12, SLC22A8, SLCO1A2, SULT1A1, THRA, TNF

Link: http://ctdbase.org/detail.go?type=chem&acc=C036567
